dorsal aorta development
Sus scrofa, Gene Ontology annotations

The progression of the dorsal aorta over time, from its initial formation to the mature structure. The dorsal aorta is a blood vessel in a single-pass circulatory system that carries oxygenated blood from the gills to the rest of the body. In a single-pass circulatory system blood passes once through the heart to supply the body once.

Identifier: GO:0035907
Parent terms: is a aorta development
Child terms with annotated genes: dorsal aorta morphogenesis (3)
Aspect: biological process
Evidence codes: IEA electronic annotation

Genes annotated directly (2):
- NKX3-1 (NK3 homeobox 1): involved in, IEA
- NGFR (nerve growth factor receptor): involved in, IEA

Further genes annotated to more specific terms (3):
- DLL4 (delta like canonical Notch ligand 4)
- ENG (endoglin)
- HEY2 (hes related family bHLH transcription factor with YRPW motif 2)
